Organism: Homo sapiens
Source: Harmonizome dataset DISEASES Text-mining Gene-Disease Association Evidence Scores
Set type: disease
Association: gene-disease associations from automated text-mining of biomedical literature
Measurement: association by text-mining

Genes (83):
- RHBDD1 (rhomboid domain containing 1)
- CHMP3 (charged multivesicular body protein 3)
- CLDN5 (claudin 5)
- OCLN (occludin)
- BEND3 (BEN domain containing 3)
- TF (transferrin)
- NDRG2 (NDRG family member 2)
- HIVEP2 (HIVEP zinc finger 2)
- KANK1 (KN motif and ankyrin repeat domains 1)
- CSN3 (casein kappa)
- TJP1 (tight junction protein 1)
- NFKBIZ (NFKB inhibitor zeta)
- GNAT3 (G protein subunit alpha transducin 3)
- KNG1 (kininogen 1)
- C1QTNF5 (C1q and TNF related 5)
- PRP4K (pre-mRNA processing factor kinase PRP4K)
- BIRC5 (baculoviral IAP repeat containing 5)
- TLK1 (tousled like kinase 1)
- FABP3 (fatty acid binding protein 3)
- MAP4K5 (mitogen-activated protein kinase kinase kinase kinase 5)
- SDCBP (syndecan binding protein)
- STK4 (serine/threonine kinase 4)
- SEMA6C (semaphorin 6C)
- CASP9 (caspase 9)
- PRKD3 (protein kinase D3)
- LDLR (low density lipoprotein receptor)
- PLK4 (polo like kinase 4)
- BIK (BCL2 interacting killer)
- CHMP2A (charged multivesicular body protein 2A)
- TXNRD1 (thioredoxin reductase 1)
- LTBR (lymphotoxin beta receptor)
- CTSC (cathepsin C)
- CD151 (CD151 molecule (Raph blood group))
- PROM1 (prominin 1)
- CAV2 (caveolin 2)
- IL4R (interleukin 4 receptor)
- ID3 (inhibitor of DNA binding 3)
- GJA1 (gap junction protein alpha 1)
- KLK6 (kallikrein related peptidase 6)
- EGFR (epidermal growth factor receptor)
- MARK2 (microtubule affinity regulating kinase 2)
- HPD (4-hydroxyphenylpyruvate dioxygenase)
- PCNA (proliferating cell nuclear antigen)
- ABCB1 (ATP binding cassette subfamily B member 1)
- ROCK1P1 (Rho associated coiled-coil containing protein kinase 1 pseudogene 1)
- CAV1 (caveolin 1)
- SMUG1 (single-strand-selective monofunctional uracil-DNA glycosylase 1)
- CASP8 (caspase 8)
- MMP7 (matrix metallopeptidase 7)
- ABCC1 (ATP binding cassette subfamily C member 1 (ABCC1 blood group))
- ROCK1 (Rho associated coiled-coil containing protein kinase 1)
- PENK (proenkephalin)
- SFN (stratifin)
- CASP3 (caspase 3)
- FUS (FUS DNA/RNA binding protein)
- DYRK1A (dual specificity tyrosine phosphorylation regulated kinase 1A)
- SELENOS (selenoprotein S)
- SLC2A1 (solute carrier family 2 member 1)
- DNMT3B (DNA methyltransferase 3 beta)
- BAX (BCL2 associated X, apoptosis regulator)
- BPI (bactericidal permeability increasing protein)
- LTF (lactotransferrin)
- ATR (ATR checkpoint kinase)
- KLK1 (kallikrein 1)
- P2RX7 (purinergic receptor P2X 7)
- F7 (coagulation factor VII)
- AICDA (activation induced cytidine deaminase)
- DNTT (DNA nucleotidylexotransferase)
- PXN (paxillin)
- TNFSF10 (TNF superfamily member 10)
- VCL (vinculin)
- CDH5 (cadherin 5)
- FASLG (Fas ligand)
- AGO2 (argonaute RISC catalytic component 2)
- PRKDC (protein kinase, DNA-activated, catalytic subunit)
- BMP4 (bone morphogenetic protein 4)
- CFH (complement factor H)
- MKI67 (marker of proliferation Ki-67)
- H2AX (H2A.X variant histone)
- TNC (tenascin C)
- MMP9 (matrix metallopeptidase 9)
- NAT1 (N-acetyltransferase 1)
- ATM (ATM serine/threonine kinase)

Set: brain glioma
A brain cancer that has_material_basis_in glial cells. (Human Disease Ontology, DOID_0060108)
